Organism: Mus musculus
Source: Mouse Genome Informatics, Mammalian Phenotype annotations of single-gene genotypes
Further genes annotated only to more specific terms: 541

Genes whose perturbation gives this phenotype (2):
- dup (dumpy-Oda): dup/dup
- Mysm1 (myb-like, SWIRM and MPN domains 1): Mysm1<tm1a(KOMP)Wtsi>/Mysm1<tm1a(KOMP)Wtsi>

Phenotype: abnormal body length
any anomaly in the measure of the head and trunk (head, thorax and abdomen) in the rostral-caudal direction
Identifier: MP:0001256
Synonyms: abnormal length
Parent terms: is a abnormal body size
Child terms with annotated genes: increased body length (71); decreased body length (478)
